# ELOVL6

Organism: Homo sapiens
Source: miEAA, NPInter mature

microRNAs (38):
- hsa-miR-106b-3p
- hsa-miR-10a-3p
- hsa-miR-10b-3p
- hsa-miR-1227-3p
- hsa-miR-125a-3p
- hsa-miR-125b-1-3p
- hsa-miR-135a-5p
- hsa-miR-135b-3p
- hsa-miR-137-3p
- hsa-miR-145-3p
- hsa-miR-22-3p
- hsa-miR-25-3p
- hsa-miR-30a-3p
- hsa-miR-30b-3p
- hsa-miR-30c-1-3p
- hsa-miR-30d-3p
- hsa-miR-30e-3p
- hsa-miR-3130-3p
- hsa-miR-3143
- hsa-miR-3148
- hsa-miR-32-3p
- hsa-miR-363-3p
- hsa-miR-367-3p
- hsa-miR-373-3p
- hsa-miR-4307
- hsa-miR-4319
- hsa-miR-450a-5p
- hsa-miR-500a-3p
- hsa-miR-504-5p
- hsa-miR-516a-3p
- hsa-miR-516b-3p
- hsa-miR-578
- hsa-miR-615-3p
- hsa-miR-616-3p
- hsa-miR-656-3p
- hsa-miR-92a-1-5p
- hsa-miR-92b-3p
- hsa-miR-96-3p
